Ezh2
Mus musculus, miEAA, TransmiR Transcription factors precursor

microRNAs (333):
mmu-mir-101c mmu-mir-103-2 mmu-mir-10a mmu-mir-10b mmu-mir-1187 mmu-mir-1190 mmu-mir-1199 mmu-mir-12181 mmu-mir-12194 mmu-mir-12197 mmu-mir-12200 mmu-mir-12201 mmu-mir-12203 mmu-mir-12205 mmu-mir-1224 mmu-mir-1231 mmu-mir-124-1 mmu-mir-124-2 mmu-mir-124-3 mmu-mir-1247 mmu-mir-124b mmu-mir-1264 mmu-mir-128-2 mmu-mir-129-2 mmu-mir-1298
mmu-mir-129b mmu-mir-132 mmu-mir-133a-2 mmu-mir-135b mmu-mir-137 mmu-mir-139 mmu-mir-147 mmu-mir-148a mmu-mir-149 mmu-mir-152 mmu-mir-153 mmu-mir-15a mmu-mir-16-1 mmu-mir-17 mmu-mir-1843a mmu-mir-1843b mmu-mir-188 mmu-mir-1895 mmu-mir-18a mmu-mir-1900 mmu-mir-1901 mmu-mir-1903 mmu-mir-1904 mmu-mir-1911 mmu-mir-1912
mmu-mir-1927 mmu-mir-1932 mmu-mir-193a mmu-mir-193b mmu-mir-1942 mmu-mir-1948 mmu-mir-1962 mmu-mir-1963 mmu-mir-1966 mmu-mir-196a-1 mmu-mir-196b mmu-mir-1970c mmu-mir-1981 mmu-mir-19a mmu-mir-19b-1 mmu-mir-1a-1 mmu-mir-203 mmu-mir-203b mmu-mir-208b mmu-mir-20a mmu-mir-212 mmu-mir-218-2 mmu-mir-219a-2 mmu-mir-219b mmu-mir-21b
mmu-mir-26a-1 mmu-mir-297a-2 mmu-mir-297a-3 mmu-mir-297a-4 mmu-mir-297b mmu-mir-297c mmu-mir-29b-2 mmu-mir-29c mmu-mir-3063 mmu-mir-3067 mmu-mir-3075 mmu-mir-3078 mmu-mir-3081 mmu-mir-3083b mmu-mir-3087 mmu-mir-3093 mmu-mir-3095 mmu-mir-3097 mmu-mir-3104 mmu-mir-3106 mmu-mir-3108 mmu-mir-3109 mmu-mir-326 mmu-mir-331 mmu-mir-338
mmu-mir-340 mmu-mir-342 mmu-mir-345 mmu-mir-346 mmu-mir-3471-1 mmu-mir-3473c mmu-mir-3473f mmu-mir-3473g mmu-mir-3474 mmu-mir-34b mmu-mir-34c mmu-mir-3552 mmu-mir-362 mmu-mir-375 mmu-mir-378a mmu-mir-383 mmu-mir-3967 mmu-mir-448 mmu-mir-449a mmu-mir-449b mmu-mir-449c mmu-mir-455 mmu-mir-466a mmu-mir-466b-1 mmu-mir-466b-2
mmu-mir-466b-3 mmu-mir-466b-4 mmu-mir-466b-5 mmu-mir-466b-6 mmu-mir-466b-7 mmu-mir-466b-8 mmu-mir-466c-1 mmu-mir-466c-2 mmu-mir-466c-3 mmu-mir-466d mmu-mir-466e mmu-mir-466f-1 mmu-mir-466f-2 mmu-mir-466f-3 mmu-mir-466g mmu-mir-466h mmu-mir-466l mmu-mir-466m mmu-mir-466n mmu-mir-466o mmu-mir-466p mmu-mir-466q mmu-mir-467a-1 mmu-mir-467a-10 mmu-mir-467a-2
mmu-mir-467a-3 mmu-mir-467a-4 mmu-mir-467a-5 mmu-mir-467a-6 mmu-mir-467a-7 mmu-mir-467a-8 mmu-mir-467a-9 mmu-mir-467b mmu-mir-467c mmu-mir-467d mmu-mir-467e mmu-mir-483 mmu-mir-486a mmu-mir-486b mmu-mir-488 mmu-mir-489 mmu-mir-490 mmu-mir-500 mmu-mir-501 mmu-mir-504 mmu-mir-5046 mmu-mir-5101 mmu-mir-5120 mmu-mir-5123 mmu-mir-5126
mmu-mir-5129 mmu-mir-5130 mmu-mir-5131 mmu-mir-5135 mmu-mir-532 mmu-mir-551b mmu-mir-5615-1 mmu-mir-5616 mmu-mir-5620 mmu-mir-5623 mmu-mir-5624 mmu-mir-5709 mmu-mir-5710 mmu-mir-574 mmu-mir-592 mmu-mir-615 mmu-mir-6236 mmu-mir-6241 mmu-mir-6336 mmu-mir-6369 mmu-mir-6374 mmu-mir-6384 mmu-mir-6391 mmu-mir-6392 mmu-mir-6394
mmu-mir-6399 mmu-mir-6402 mmu-mir-6403 mmu-mir-6405 mmu-mir-653 mmu-mir-6538 mmu-mir-6539 mmu-mir-6546 mmu-mir-669a-1 mmu-mir-669a-10 mmu-mir-669a-11 mmu-mir-669a-12 mmu-mir-669a-2 mmu-mir-669a-3 mmu-mir-669a-4 mmu-mir-669a-5 mmu-mir-669a-6 mmu-mir-669a-7 mmu-mir-669a-8 mmu-mir-669a-9 mmu-mir-669b mmu-mir-669c mmu-mir-669d mmu-mir-669d-2 mmu-mir-669e
mmu-mir-669f mmu-mir-669g mmu-mir-669h mmu-mir-669i mmu-mir-669j mmu-mir-669k mmu-mir-669l mmu-mir-669m-1 mmu-mir-669m-2 mmu-mir-669o mmu-mir-669p-1 mmu-mir-669p-2 mmu-mir-687 mmu-mir-688 mmu-mir-6898 mmu-mir-6901 mmu-mir-6906 mmu-mir-6908 mmu-mir-691 mmu-mir-6911 mmu-mir-6914 mmu-mir-6915 mmu-mir-6919 mmu-mir-692-2 mmu-mir-692-3
mmu-mir-6934 mmu-mir-6935 mmu-mir-6939 mmu-mir-694 mmu-mir-6940 mmu-mir-6941 mmu-mir-6944 mmu-mir-6950 mmu-mir-6953 mmu-mir-6964 mmu-mir-6973b mmu-mir-6976 mmu-mir-6977 mmu-mir-6989 mmu-mir-6990 mmu-mir-6991 mmu-mir-6995 mmu-mir-6997 mmu-mir-6999 mmu-mir-7000 mmu-mir-701 mmu-mir-7011 mmu-mir-7019 mmu-mir-7021 mmu-mir-7023
mmu-mir-7025 mmu-mir-7031 mmu-mir-7032 mmu-mir-7033 mmu-mir-7040 mmu-mir-7041 mmu-mir-7044 mmu-mir-7047 mmu-mir-705 mmu-mir-7055 mmu-mir-7056 mmu-mir-7057 mmu-mir-7074 mmu-mir-708 mmu-mir-7080 mmu-mir-7086 mmu-mir-7087 mmu-mir-7117 mmu-mir-717 mmu-mir-721 mmu-mir-7212 mmu-mir-7213 mmu-mir-7225 mmu-mir-7227 mmu-mir-7231
mmu-mir-7235 mmu-mir-7236 mmu-mir-7239 mmu-mir-7240 mmu-mir-7243 mmu-mir-743a mmu-mir-743b mmu-mir-7578 mmu-mir-763 mmu-mir-764 mmu-mir-7655 mmu-mir-7659 mmu-mir-804 mmu-mir-8090 mmu-mir-8095 mmu-mir-8097 mmu-mir-8100 mmu-mir-8101 mmu-mir-8104 mmu-mir-8106 mmu-mir-8107 mmu-mir-8109 mmu-mir-8116 mmu-mir-873a mmu-mir-876
mmu-mir-879 mmu-mir-9-1 mmu-mir-9-2 mmu-mir-9-3 mmu-mir-92a-1 mmu-mir-9718 mmu-mir-9b-1 mmu-mir-9b-3
